Rab geranylgeranyltransferase activity
Caenorhabditis elegans, Gene Ontology annotations

Catalysis of the reaction: 2 geranylgeranyl diphosphate + protein-cysteine = 2 S-geranylgeranyl-protein + 2 diphosphate. This reaction is the formation of two thioether linkages between the C-1 atom of the geranylgeranyl groups and two cysteine residues within the terminal sequence motifs XXCC, XCXC or CCXX. Known substrates include Ras-related GTPases of a single family and the Rab family.

Identifier: GO:0004663
Synonyms: geranylgeranyl-diphosphate,geranylgeranyl-diphosphate:protein-cysteine geranyltransferase activity; GGTase-II activity; GGTaseII activity; protein geranylgeranyltransferase type II activity; Rab-protein geranylgeranyltransferase activity; RabGGTase activity
Parent terms: is a protein geranylgeranyltransferase activity
Aspect: molecular function
Evidence codes: IBA biological aspect of ancestor; IEA electronic annotation; ISS sequence or structural similarity

Genes annotated directly (2):
- ggtb-1 (putative geranylgeranyl transferase type-2 subunit beta): contributes to, IBA | enables, IEA; ISS
- M57.2 (Geranylgeranyl transferase type-2 subunit alpha;Protein geranylgeranyltransferase type II): contributes to, IBA | enables, IEA
